# MP:0004799 increased susceptibility to experimental autoimmune encephalomyelitis

Organism: Mus musculus
Source: Enrichr library MGI Mammalian Phenotype 2017
Set type: genes associated with a phenotype

Genes (42):
Usp25 Tnfrsf1b Cd59a Rnf128 Mbp Ptprz1 Ifng Nos2 Il9r Ifnb1 Mog Cd74 Cxcl10 HLA-E Nr3c1 Cntf Cd276 Igh-J Mir125a Tnfsf10 Cd19 Mpo Cd247 Cd300lf Cd274
Ngfr Mapk3 Tnfrsf1a Lgals1 Pdcd1 Vwf Cblb Map4k1 Il27 Mmp2 Nfil3 Vtcn1 Gadd45b Cx3cr1 Cd200 Ackr4 Il21r
